Echovirus 22 (strain Harris): curated Gene Ontology annotations
Source: UniProt-GOA
Evidence codes: EXP inferred from experiment; ISS sequence or structural similarity

ribonucleoside triphosphate phosphatase activity (molecular function, GO:0017111)
- Q66578 (Genome polyprotein): enables, ISS

symbiont-mediated activation of host autophagy (biological process, GO:0039520)
- Q66578: involved in, ISS

symbiont-mediated suppression of host translation initiation (biological process, GO:0039606)
- Q66578: involved in, ISS

host cell Golgi membrane (cellular component, GO:0044178)
- Q66578: located in, EXP PMID:17325355

host cell cytoplasm (cellular component, GO:0030430)
- Q66578: located in, EXP PMID:17325355

host cell cytoplasmic vesicle membrane (cellular component, GO:0044162)
- Q66578: located in, EXP PMID:17325355

host cell endoplasmic reticulum membrane (cellular component, GO:0044167)
- Q66578: located in, EXP PMID:17325355
